Set: Blepharophimosis
Species: Homo sapiens
Database: Harmonizome dataset DISEASES Text-mining Gene-Disease Association Evidence Scores 2025
Set type: disease
Association: gene-disease associations from automated text-mining of biomedical literature
Measurement: association by text-mining

Genes (214):
FOXL2, KAT6B, UBE3B, BRPF1, MED12, GPR27, SCARF2, NOBOX, FIGLA, COLEC11, GDF9, MASP1, EIF4E3, BMP15, COLEC10, SOHLH1, SOX3, LHX8, NR5A1, MCM9, TLK2, PABPN1, ZIC2, MAB21L1, MCM8,
KAT6A, CCDC169-SOHLH2, ADNP, SOHLH2, HOXA13, WNT4, TRIQK, FSHR, HFM1, MEAF6, FOXP1, FMR1, NR0B1, MRPS22, SRY, HUWE1, SYCE1, PROK2, DMRT1, AMH, HSPG2, FOXE3, SOX9, PHOX2B, ALX3,
FOXC1, CXXC5, RSPO1, PAX6, FOXP2, HOXD13, MRPL46, TRAF7, INHBB, ING5, DMRT2, SMAD9, SLC2A10, AFF2, ARPIN, FREM2, BHLHA9, EIF2B2, FRAS1, SMARCA2, ZBTB24, ARPIN-AP3S2, LHX9, FBN3, MRPS11,
POLG, TWNK, NANOS1, ALX4, GMEB1, NSUN2, STAG3, PIEZO2, PZP, GDF6, DIAPH2, SOX10, SETD5, DMC1, PMM2, RERE, KAT2A, FOXI3, AIRE, FREM1, DPF2, OR6C4, KAT2B, PITX2, DHH,
ALG14, NANOS3, SHOX, COPB2, CYP11A1, FOXI2, ALX1, PAX3, VSX2, GNRH1, NR2C1, MSH4, NGRN, C18orf63, MRPS2, CYP19A1, LARS2, SPATA22, MESP2, CBX2, AMHR2, SOX14, ZFPM2, BMP4, FST,
ECEL1, RTL1, KANSL1, STAR, CXXC4, CHD7, CPLANE1, HSD17B4, RUNX2, PQBP1, ZFHX4, LIFR, AP3S2, SGO2, FSHB, OTX2, SOX8, MED13L, MAP3K1, DCDC1, KAT7, GPR173, A2ML1, CHD8, ARID1B,
SIX3, MEIOB, PITX3, GATA4, POF1B, ELP4, FOXF1, UFSP2, SMC1B, PTCD3, REC8, SPATA16, SETD1B, MND1, CLPP, MKS1, DET1, SCGB2B2, MYH3, ARX, TLE6, FOXG1, B3GLCT, HNF1B, KMT2D,
ZIC1, CYP17A1, WT1, ZIC4, UNC45A, ZNF670, PRIM1, PHF10, CDK5RAP2, BBIP1, SHOX2, SUB1, MSH5, KIF21A, CEP57, LMBR1, SHH, RP9, ZNF75A, FBN1, OTUD6B, PRSS56, EIF4ENIF1, RBP1, BRWD3,
ZP1, DACH2, DPY19L2, UPK3B, H3-3B, MEIKIN, MAN2A2, H3-4, H3-5, H3C13, PSMC3IP, KRABD1, LHCGR, MED13
